Organism: Canis lupus familiaris
Source: Gene Ontology annotations
Aspect: cellular component
Evidence codes: IBA biological aspect of ancestor; IEA electronic annotation

Genes annotated directly (3):
- CEP112 (centrosomal protein 112): is active in, IEA
- SPATA6 (spermatogenesis associated 6): is active in, IBA | located in, IEA
- SPATC1L (spermatogenesis and centriole associated 1 like): is active in, IBA | located in, IEA

Genes annotated directly: located in, IEA (8):
- AKAP4 (A-kinase anchoring protein 4)
- CCDC146 (coiled-coil domain containing 146)
- DNAJB13 (DnaJ heat shock protein family (Hsp40) member B13)
- FSIP2 (fibrous sheath interacting protein 2)
- PRKAR1A (protein kinase cAMP-dependent type I regulatory subunit alpha)
- SEPTIN12 (septin 12)
- SPATA6L (spermatogenesis associated 6 like)
- SUN5 (Sad1 and UNC84 domain containing 5)

GO term: sperm head-tail coupling apparatus
A centrosome-based structure consisting of two cylindrical microtubule-based centrioles and associated components which anchors the flagellum to the sperm head.
Identifier: GO:0120212
Synonyms: head-tail coupling apparatus
Parent terms: is a cellular anatomical structure
